GO term: homotypic cell-cell adhesion
Species: Sus scrofa
Database: Gene Ontology annotations
Description: The attachment of a cell to a second cell of the identical type via adhesion molecules.
Identifier: GO:0034109
Parent terms: is a cell-cell adhesion
Child terms with annotated genes: platelet aggregation (17); cardiac muscle cell-cardiac muscle cell adhesion (5); intermicrovillar adhesion (1)
Aspect: biological process
Evidence codes: IBA biological aspect of ancestor; IEA electronic annotation

Genes annotated directly (6):
- MEGF11 (multiple EGF like domains 11): involved in, IEA
- MEGF10 (multiple EGF like domains 10): involved in, IEA
- LOC102166402 (Xg glycoprotein (Xg blood group)): involved in, IBA
- CXADR (CXADR Ig-like cell adhesion molecule): involved in, IBA
- MIP (major intrinsic protein of lens fiber): involved in, IEA
- A0A8W4FHP1: involved in, IBA

Further genes annotated to more specific terms (23):
BLOC1S4 CDHR5 CTNNA3 DSC2 DSP ENTPD1 FERMT3 FGA FGG GATA1 ITGB3 JUP P2RY12 PDGFRA PEAR1 PKP2 PPIA RAP2B STXBP1 STXBP3 TUBB1 TYRO3 UBASH3B
